# MAFK (MAF bZIP transcription factor K)

Organism: Homo sapiens
Source: ChEA3 tissue library, liver
Content: genes co-expressed with the factor in samples of this tissue

Co-expressed genes (300):
CSGALNACT1, LYPD1, KCNK9, SLCO1C1, HES4, UNC5D, CTD-2108O9.4, RP11-405A12.1, ASPHD1, SCX, CRCP, CHST8, FAM167A, IQCE, ZMYND15, RASD1, TMEM184A, RP11-299H22.3, SLC16A14, CASTOR3P, KIFC3, AC000095.9, SAMD11, DNER, TNRC6C,
TMEM273, PAK3, KLHL29, KRT86, MROH1, TMEM163, WNT1, AGAP3, TENT4A, KRT87P, CBX8, RP11-404P21.9, TAFA5, PRKACA, MICALL2, RP11-299H22.4, IRF4, HSF4, WDR90, LENG8, SMURF1, TLE5, ARHGAP36, CLCF1, ZMIZ2,
MAP3K10, USH1C, TRIM8, HSPB6, HIP1R, NRG2, RP11-5A19.5, MATCAP1, DMPK, AC007326.9, CLCN7, IER5L, NOL3, RP11-248B24.5, GALNTL6, ADAMTS10, SCARA5, SERHL2, PDE4A, FLYWCH1, INF2, TLE6, POLR2C, WWC1, ZSWIM4,
METRN, NEB, INPPL1, TGIF1, ARPP21, NKX1-2, C10orf90, TRAPPC14, HPD, NADSYN1, KCNF1, SIN3B, ARAP3, CUEDC1, MTMR9LP, MNT, ABCA2, SIK1, ADGRG5, DLL4, MZF1, ANO8, ZNF703, KRT16P2, PDE1C,
CTH, RAP1GAP, ZNF598, DNAAF5, CDIPT, RP11-597M17.3, IDUA, MAN2C1, PITPNM1, NANOGP7, LPCAT1, MPRIP, CGA, ITGA7, CAPN15, GDI1, GIGYF1, SBNO2, GRAMD4, RBPMS, KCTD13, RP11-597M17.2, KRT80, C1QL1, WIPI2,
MAPK8IP3, DIO2, RNF44, RP11-274B21.3, PCSK1, IFT140, URGCP, HDAC7, NPDC1, SUN1, PHC2, KIFC2, TTYH2, DCLK2, ZFYVE27, DOCK5, EME2, RHPN1, C9orf57, POLR3GP1, YWHAG, NPAS2, CPNE7, KAT2A, AP5Z1,
PMEPA1, INTS1, ACKR3, ECEL1, WDR13, MTCO3P5, TELO2, UBALD1, WNT10B, MEF2D, FSCN2, MYO15B, ITGA3, BAIAP2L1, CHMP4B, OGDH, VWDE, TRAF2, NUDCD3, FBRS, ZNF862, TNFAIP2, KLHDC4, NUMA1, PFKFB3,
MYO1C, DLGAP4, GABRE, ATP8B5P, DRC4, USP35, QTRT1, ADSS1, FZD10, CCDC78, TAF6, FAM229A, DAPK3, TM4SF5, SPP1, CSNK1D, NSUN5P1, EEPD1, MYO1E, ASS1, PCDHB10, PLXDC1, VPS9D1, RHOT2, PLXND1,
AGRN, WDR91, LIF, LTBP4, MEGF6, TGFBR1, MAP3K6, ARTN, ABCB8, BACE2, PILRB, PDX1, EPHA10, MFSD12, NRARP, GNPTG, CYBA, TMEM178B, TRIP6, FBXW5, JAG2, SLC22A17, CCDC9B, CFAP119, CSNK1G2,
TMEM259, PPP1R37, PCDHB14, CA5A, PRR14, YJU2B, GAK, PIP5K1C, MTA1, CC2D1B, FCSK, CSNK1E, MYRF, TAF1C, C1QTNF1, SEZ6L2, DNAJB2, ENKD1, DOCK6, ESRRA, UPF1, ZNF316, RP11-310A13.2, PPP1R13L, ZNF783,
THY1, FCHO1, FHIP2B, INPP5E, SNAP25, CEP170B, GLIS2, PPP1R12C, MT-CO3, MROH5, MINK1, EHBP1L1, FZD8, AP4M1, PPP1R14B, RP11-757F18.3, CLDN15, CLIP2, BCAR1, GPT, AHSA2P, EIF3B, TSC22D4, MTCL1, ARAP1,
MCF2L, PHLDB1, CLDN5, LRRC14, GCNT1P4, DLL1, GTF2IRD1, UBALD2, ARHGDIA, PDE10A, TEPSIN, MVP, SHC2, FBXO41, PSME3IP1, TRAPPC9, PCDHGC3, DVL1, LIMCH1, MAPK11, DHX38, TPCN1, FBXL8, NR4A2, NPIPB3
